Transcription factor: ZNF365 (zinc finger protein 365)
Species: Homo sapiens
Database: ChEA3 tissue library, prostate
Content: genes co-expressed with the factor in samples of this tissue

Co-expressed genes (300):
C13orf42, EPS15P1, PHACTR3, CHRM5, KMO, RP11-386I23.1, CPT1C, ABHD12B, CNGB1, PRORY, CYP4A22, IZUMO2, SHC4, ASB4, CALB1, AC004980.9, LRRC37A5P, PRSS40A, CLEC4E, CFAP20DC, GRK7, RP11-624J6.2, DMBT1L1, ZBP1, SEC14L5,
TMEM255B, ZNF385D, MYPN, SPATA31C1, LIN28A, TTC34, RP1-130L23.1, C12orf60, CALR4P, RPH3A, RP1-224A6.8, RP11-330C7.3, CCDC158, DELEC1, AC093826.1, ERCC6, IGHVII-20-3, AP002962.1, PLCD4, MYOM3, CFL1P3, GRM1, FLJ42102, SLC25A6P3, IZUMO1,
RP11-310N16.1, RP5-961K14.2, TARM1, RGR, RP11-430L17.1, ONECUT3, ANXA13, ADGRF5P1, SHANK1, SAMD8, NOS2P3, CTB-159G17.3, SLC1A6, KCNA7, BRI3P1, RP4-533D7.3, AC008914.1, CFAP74, RP11-91A18.1, KAT6B, IQCJ, CEP135, TMC2, HNRNPA1P68, EPPIN,
EFCAB3, EFCAB6, CYP4A11, CYP27C1, WFDC12, KIAA2012, MPP4, NOL9, AL355480.3, AGBL4, RP11-305E17.4, PSG5, IGFL4, DDX50P1, GLRA1, NENFP1, YWHAQP5, RP13-15M17.1, CREG2, GAPDHP27, ANAPC10P1, EFCAB5, CMSS1, RP4-603I14.3, RP11-486G15.1,
RP5-1063M23.3, C8orf74, ST6GAL2, RP5-1000K24.2, FADS6, UPB1, MAGEB10, PCSK2, AC010886.2, AC004824.1, AC004824.2, RP1-76C18.1, PRDM7, RP11-422P24.9, TPK1, RP11-157D18.2, ADAM1B, C1orf167, RP5-1115A15.2, CTD-2542C24.2, CLEC4C, SCGB3A2, NDST3, MAP1LC3BP1, CTD-3105H18.18,
SH3TC2, TRHDE, CACNG8, IL12RB1, IARS2P1, CYLC2, CCL28, C10orf67, SPTLC3, AL357140.1, MYO3B, MAP3K15, UBE3D, HMGB3P10, PSORS1C1, RP11-386I14.2, RP11-484L7.2, LMNTD1, ZNF699, TEX35, CCNB1IP1P1, HEYL, RPL7P7, AC010287.1, FCHO1,
SULT1C5P, SYT16, TNIP3, CCDC30, AL356289.1, CSMD2, CTD-2311M21.2, FGF5, CELA3B, LDHC, ARL5AP3, MYO15A, NBPF3, ATCAY, OR7D2, CD3G, TMEM78, CCDC172, RPL6P2, CROCCP4, GTF2IP11, HSPE1P27, RP11-44F14.1, TMEM213, AC007326.1,
STPG1, FANK1, OTOA, FSHR, ISLR2, HSFY1, ZNF826P, NOX5, AK9, RP11-270M14.1, KLF8, RP11-456J20.1, GPR137C, SLFN12L, SPATA17, ASPA, RP4-609E1.2, ASB18, MAS1, RP11-26H16.1, FBXW12, RP11-872D17.8, SLC4A8, FBXO48, SFT2D3,
RP11-201O14.2, AZIN2, AJAP1, CTC-543D15.1, OLA1P3, PDE6A, BEND2, TRAPPC3L, AC243945.1, CALHM5, TIPE3, RPL23AP85, TPH2, IL12B, IHO1, GOLGA6L22, RP11-455G16.1, PGBD2, SCB-64M4.1, CELA2A, AICDA, RP11-404P21.8, REDIC1, POC1B, HNRNPR,
SAMD7, PDE1C, ZNHIT6, SLC22A11, OR8S1, RTKN2, LRRC74B, SAR1A, ELOC, RP13-279N23.2, PTPRVP, MTND2P29, RP4-700A9.1, BNIP3P4, CCDC198, CSMD3, KNCN, RP11-414C16.1, PRF1, RP4-758J24.4, NECTIN4-AS1, RP11-312B8.2, TLR12P, SCRG1, SDCCAG8,
GRM4, AP001052.1, COL13A1, RP1-34L19.1, JMJD1C, AC000367.1, GADL1, SCN11A, DCHS2, STARD6, ZNF670-ZNF695, ITK, RP4-714D9.4, CRIPTO3, GAPDHP74, RDH16, TMC7, EVI5, RPL21P135, OLA1P2, KCTD18, RP11-76N22.1, USH2A, AP005901.1, CTCFL,
SLC24A4, ARHGAP31, BEST3, RAET1E, RP11-163G10.4, RP11-431K24.2, TMEM82, ADH4, RP11-223J15.2, NXNL2, RPS26P31, FPGT-TNNI3K, CFAP97D1, DNAJC19P7, PSAT1P3, XRCC2, SLC4A1AP, CTSC, SLC44A3-AS1, TTC16, TEDDM1, DNAH17, ITPRIPL1, RP11-345P4.11, LRRC37A12P
